nad metabolic process
Homo sapiens, Harmonizome dataset GO Biological Process Annotations 2015

The chemical reactions and pathways involving nicotinamide adenine dinucleotide (NAD), a coenzyme present in most living cells and derived from the B vitamin nicotinic acid. (Gene Ontology, GO_0019674)

Link: http://amigo.geneontology.org/amigo/term/GO:0019674
Set type: biological process

Genes (30):
AFMID, ALDOB, ASPDH, GPD1, GPD1L, HAAO, IDH3B, KMO, KYNU, LDHB, MDH1, MDH2, NADK, NADK2, NADSYN1, NAMPT, NAPRT, NAXE, NMNAT1, NMNAT2, NMNAT3, NMRK1, NMRK2, NUDT12, OGDH,
PCK2, PNP, PTGIS, PTGS2, QPRT
